Relations of Homo sapiens HDAC4 in curated interaction databases, through Pathway Commons

HDAC4 interacts with ACACA (BioGRID) [PMID 27684187]; ACOT7 (BioGRID) [PMID 27684187]; ACTA1 (BioGRID) [PMID 21464227]; ACTN4 (BioGRID) [PMID 27684187]; ADH5 (BioGRID) [PMID 27684187]; ADIPOQ (BIND) [PMID 15619633]; ADSL (BioGRID) [PMID 27684187]; AGAP1 (IntAct/BioGRID) [PMID 27173435]; AGR2 (BioGRID) [PMID 27684187]; AHRR (BioGRID) [PMID 17949687]; ANKRA2 (IntAct/BioGRID/HPRD) [PMID 15964851, 22649097, 25416956, 25752541]; ANKRD11 (HPRD) [PMID 15184363]; ANKRD34A (IntAct/BioGRID) [PMID 27173435]; AP3B1 (BioGRID) [PMID 27684187]; APEH (BioGRID) [PMID 27684187]; APEX1 (BioGRID) [PMID 28986522]; APP (BioGRID) [PMID 21244100, 21832049]; AR (IntAct/BioGRID) [PMID 12943985, 21242980]; ARPC4 (BIND) [PMID 15619633]; ASB15 (IntAct/BioGRID) [PMID 32296183]; ATF2 (IntAct/BioGRID) [PMID 20116378]; ATF3 (BioGRID) [PMID 22989952]; ATP5F1A (BioGRID) [PMID 27684187]; ATP5F1B (BioGRID) [PMID 27684187]; ATP6V1B2 (BioGRID) [PMID 27684187].
HDAC4 interacts with ATRX (BioGRID/HPRD) [PMID 15964851]; ATXN1 (BioGRID) [PMID 17646162]; BAG2 (BioGRID) [PMID 27684187]; BCAP31 (BioGRID) [PMID 27684187]; BCL2L1 (BioGRID) [PMID 27684187]; BCL6 (IntAct/BioGRID/HPRD) [PMID 11929873, 16147992]; BCOR (BioGRID/HPRD) [PMID 10898795]; BCORL1 (BioGRID) [PMID 17379597]; BDH1 (BioGRID) [PMID 27684187]; BEGAIN (IntAct/BioGRID) [PMID 32296183]; BICD2 (IntAct/BioGRID) [PMID 32296183]; BLZF1 (IntAct/BioGRID) [PMID 32296183]; BRMS1 (IntAct/BioGRID/HPRD) [PMID 16919237]; BSG (BioGRID) [PMID 27684187]; BUB1B (IntAct) [PMID 19407811]; CACNA1C (BioGRID) [PMID 21464227]; CACYBP (BioGRID) [PMID 27684187]; CADPS (BioGRID) [PMID 32296183]; CALCOCO2 (IntAct/BioGRID) [PMID 32296183]; CALM1 (BioGRID) [PMID 27684187]; CALM2 (BioGRID) [PMID 27684187]; CALM3 (BioGRID) [PMID 27684187]; CAMK1 (BioGRID) [PMID 16767219]; CAMK2D (BioGRID) [PMID 16767219, 17179159, 27684187, 31040226]; CAMK4 (BioGRID/HPRD) [PMID 11470791].
HDAC4 interacts with CAMSAP2 (IntAct/BioGRID) [PMID 27173435]; CBX1 (BioGRID) [PMID 12242305]; CBX5 (HPRD) [PMID 12242305]; CBY1 (IntAct/BioGRID) [PMID 27173435]; CCDC125 (IntAct/BioGRID) [PMID 32296183]; CCDC136 (IntAct/BioGRID) [PMID 25416956, 32296183]; CCDC14 (BIND) [PMID 15619633]; CCNDBP1 (IntAct/BioGRID) [PMID 32296183]; CCT5 (BioGRID) [PMID 27684187]; CD59 (BioGRID) [PMID 27684187]; CDC25B (IntAct/BioGRID) [PMID 27173435]; CDC25C (IntAct/BioGRID) [PMID 27173435]; CDC37 (BioGRID) [PMID 27684187]; CDK16 (IntAct/BioGRID) [PMID 27173435]; CDK5 (BioGRID) [PMID 16356933]; CDK9 (BioGRID) [PMID 27684187]; CDKN1A (BioGRID) [PMID 16082198]; CDPF1 (IntAct/BioGRID) [PMID 32296183]; CDR2 (IntAct/BioGRID) [PMID 25416956, 32296183]; CDR2L (IntAct/BioGRID) [PMID 32296183]; CEBPB (IntAct/BioGRID) [PMID 18820298]; CEBPD (BioGRID) [PMID 17910034]; CEP70 (IntAct/BioGRID) [PMID 32296183]; CGN (IntAct/BioGRID) [PMID 27173435]; CHCHD3 (IntAct/BioGRID) [PMID 30021884].
HDAC4 interacts with CIITA (BioGRID/HPRD) [PMID 15964851]; CLASP2 (BIND) [PMID 15619633]; CLIC1 (BioGRID) [PMID 27684187]; CPSF6 (BioGRID) [PMID 27684187]; CSNK1A1 (BioGRID) [PMID 27684187]; CSRP3 (BioGRID) [PMID 18250163]; CTBP1 (BioGRID) [PMID 11022042]; CTDSPL (BIND) [PMID 15619633]; CTNNB1 (BioGRID) [PMID 16204248]; CUL4A (BioGRID) [PMID 27684187]; CUL7 (BioGRID) [PMID 25752541]; DCLK1 (IntAct/BioGRID) [PMID 27173435]; DDB1 (BioGRID) [PMID 27684187]; DDOST (BioGRID) [PMID 27684187]; DDX19B (BioGRID) [PMID 27684187]; DDX21 (BioGRID) [PMID 27684187]; DDX39B (BioGRID) [PMID 27684187]; DDX6 (BioGRID) [PMID 27684187]; DENND1A (IntAct/BioGRID) [PMID 27173435]; DENND4A (IntAct/BioGRID) [PMID 27173435]; DENND4C (IntAct/BioGRID) [PMID 27173435]; DIAPH1 (BioGRID) [PMID 27684187]; DNAJB5 (BioGRID) [PMID 18555775]; DNAJB6 (BioGRID) [PMID 18163532, 20159555]; DNAJB8 (BioGRID) [PMID 20159555].
HDAC4 interacts with DYDC1 (IntAct/BioGRID) [PMID 32296183]; EEF1A1 (BioGRID) [PMID 27684187]; EEF1D (BioGRID) [PMID 27684187]; EFEMP2 (IntAct/BioGRID) [PMID 25416956]; EFHC2 (IntAct/BioGRID) [PMID 32296183]; EIF3B (BioGRID) [PMID 27684187]; EIF3E (BioGRID) [PMID 27684187]; EIF4E2 (IntAct/BioGRID) [PMID 27173435]; EIF6 (BioGRID) [PMID 27684187]; ELAVL1 (BioGRID) [PMID 19322201, 31040226]; ELOC (BioGRID) [PMID 27684187]; ENO1 (BioGRID) [PMID 27684187]; EPHA3 (BIND) [PMID 15619633]; EPRS1 (BioGRID) [PMID 27684187]; ESCO2 (BioGRID) [PMID 18501190]; ESR1 (BioGRID) [PMID 16051668, 19893013]; ETF1 (BioGRID) [PMID 27684187]; EZH2 (BioGRID) [PMID 36517590]; FAM110A (IntAct/BioGRID) [PMID 27173435]; FAM110B (IntAct/BioGRID) [PMID 27173435]; FAM53C (IntAct/BioGRID) [PMID 27173435]; FAU (BioGRID) [PMID 27684187]; FCHSD2 (IntAct/BioGRID) [PMID 32296183]; FHIT (BIND) [PMID 15619633]; FOXP3 (BioGRID) [PMID 19276356].
HDAC4 interacts with FSD2 (IntAct/BioGRID) [PMID 32296183]; GAB2 (IntAct/BioGRID) [PMID 27173435]; GAP43 (BIND) [PMID 15619633]; GAPDH (BioGRID) [PMID 27684187]; GARS1 (BioGRID) [PMID 27684187]; GART (BioGRID) [PMID 27684187]; GATA1 (BioGRID) [PMID 14668799]; GATA3 (BioGRID) [PMID 16922677]; GCM1 (BioGRID/HPRD) [PMID 16528103]; GIGYF1 (IntAct/BioGRID) [PMID 27173435]; GIGYF2 (IntAct/BioGRID) [PMID 27173435]; GNB1 (BioGRID/HPRD) [PMID 16221676, 31040226]; GNG2 (HPRD) [PMID 16221676]; GOLGA2 (IntAct/BioGRID) [PMID 25416956, 32296183]; GOLGA6L9 (IntAct/BioGRID) [PMID 32296183]; GPS2 (BioGRID) [PMID 27684187]; GRB2 (BioGRID) [PMID 27684187]; GRIPAP1 (IntAct/BioGRID) [PMID 32296183]; GSK3B (BioGRID) [PMID 21118993]; GSTM3 (BioGRID) [PMID 27684187]; H1-2 (BioGRID) [PMID 27684187]; H4C1 (IntAct) [PMID 10220385]; H4C11 (IntAct) [PMID 10220385]; H4C12 (IntAct) [PMID 10220385]; H4C13 (IntAct) [PMID 10220385].
HDAC4 interacts with H4C14 (IntAct) [PMID 10220385]; H4C15 (IntAct) [PMID 10220385]; H4C16 (IntAct) [PMID 10220385]; H4C2 (IntAct) [PMID 10220385]; H4C3 (IntAct) [PMID 10220385]; H4C4 (IntAct) [PMID 10220385]; H4C5 (IntAct) [PMID 10220385]; H4C6 (IntAct) [PMID 10220385]; H4C8 (IntAct) [PMID 10220385]; H4C9 (IntAct) [PMID 10220385]; HAP1 (IntAct/BioGRID) [PMID 32296183]; HDAC3 (IntAct/DIP/BioGRID/HPRD) [PMID 10220385, 10869435, 11466315, 11804585, 17956988, 18558095 and 2 more]; HDAC5 (BioGRID/HPRD) [PMID 11804585, 18332106, 22730529]; HDAC7 (BioGRID) [PMID 11279209]; HDAC9 (IntAct/BioGRID/HPRD) [PMID 12590135]; HESX1 (BIND) [PMID 15619633]; HIC1 (BioGRID) [PMID 17283066]; HIF1A (IntAct/BioGRID) [PMID 15280364, 16951198, 19071119, 21148070, 30867818]; HMGB1 (BioGRID) [PMID 27684187]; HMGB2 (BioGRID) [PMID 27684187]; HNF4A (BioGRID) [PMID 12205093]; HNRNPA1 (BioGRID) [PMID 27684187]; HNRNPL (BioGRID) [PMID 28611215]; HNRNPU (BioGRID) [PMID 27684187]; HOOK2 (IntAct/BioGRID) [PMID 32296183].
HDAC4 interacts with HRAS (BioGRID) [PMID 27684187]; HSF2BP (IntAct/BioGRID) [PMID 32296183]; HSP90AA1 (BioGRID) [PMID 27684187]; HSP90AB1 (BioGRID) [PMID 27684187]; HSP90B1 (BioGRID) [PMID 27684187]; HSPA1A (BioGRID) [PMID 27684187]; HSPA1B (BioGRID) [PMID 27684187]; HSPA5 (BioGRID) [PMID 27684187]; HSPA7 (BioGRID) [PMID 27684187]; HSPA8 (BioGRID) [PMID 27684187]; HSPB1 (BioGRID) [PMID 27684187]; HSPD1 (BioGRID) [PMID 27684187]; HUWE1 (BioGRID) [PMID 27684187]; IFRD1 (BioGRID) [PMID 15743821]; IKZF1 (BioGRID) [PMID 12015313]; IKZF2 (BioGRID) [PMID 12943985]; IKZF3 (BioGRID) [PMID 12015313]; IKZF4 (BioGRID) [PMID 12015313]; INCA1 (IntAct/BioGRID) [PMID 32296183]; INPP5E (IntAct/BioGRID) [PMID 27173435]; JDP2 (BioGRID) [PMID 22989952]; KCNAB1 (BIND) [PMID 15619633]; KCTD3 (IntAct/BioGRID) [PMID 27173435]; KDM5B (BioGRID) [PMID 17373667]; KHDRBS1 (BioGRID) [PMID 27684187].
HDAC4 interacts with KIF13B (IntAct/BioGRID) [PMID 27173435]; KIF1C (IntAct/BioGRID) [PMID 27173435]; KIF5B (BioGRID) [PMID 27684187]; KRT27 (IntAct/BioGRID) [PMID 32296183]; KRT31 (IntAct/BioGRID) [PMID 25416956, 32296183]; KRT33B (IntAct/BioGRID) [PMID 32296183]; KRT34 (IntAct/BioGRID) [PMID 32296183]; KRT35 (IntAct/BioGRID) [PMID 32296183]; KRT38 (IntAct/BioGRID) [PMID 25416956]; KRT40 (IntAct/BioGRID) [PMID 25416956, 32296183]; KSR1 (IntAct/BioGRID) [PMID 27173435]; LAD1 (BioGRID) [PMID 27684187]; LBR (BioGRID) [PMID 27684187]; LCOR (BioGRID) [PMID 12535528]; LDOC1 (IntAct/BioGRID) [PMID 25416956, 32296183]; LIMA1 (IntAct/BioGRID) [PMID 27173435]; LMO7 (BioGRID) [PMID 27684187]; LONP1 (BioGRID) [PMID 27684187]; LPIN3 (IntAct/BioGRID) [PMID 27173435]; LRFN1 (IntAct/BioGRID) [PMID 27173435]; LRRFIP2 (BioGRID) [PMID 27684187]; LTF (BIND) [PMID 15619633]; LUC7L2 (BioGRID) [PMID 27684187]; LZTR1 (IntAct/BioGRID) [PMID 20211142]; MAGI1 (IntAct/BioGRID) [PMID 27173435].
HDAC4 interacts with MANF (BIND) [PMID 15619633]; MAP1S (BioGRID) [PMID 15964851]; MAP3K21 (IntAct/BioGRID) [PMID 27173435]; MAPK1 (BioGRID/HPRD) [PMID 11114188]; MAPK3 (BioGRID/HPRD) [PMID 11114188]; MAPKAP1 (IntAct/BioGRID) [PMID 27173435]; MAPKAPK3 (BIND) [PMID 15619633]; MARK2 (BioGRID) [PMID 27684187]; MARK3 (BioGRID) [PMID 16980613]; MAST3 (IntAct/BioGRID) [PMID 27173435]; MDH2 (BioGRID) [PMID 27684187]; MECOM (BioGRID/HPRD) [PMID 11568182]; MEF2A (BIND/IntAct/BioGRID/HPRD) [PMID 10487761, 10748098, 11792813, 19389706, 32296183]; MEF2B (IntAct/BioGRID/HPRD) [PMID 15567413, 32296183]; MEF2C (IntAct/BioGRID/HPRD) [PMID 10523670, 11279209, 11486037, 11792813, 12709441, 15743821 and 5 more]; MEF2D (BioGRID/HPRD) [PMID 10523670, 16166628, 16356933, 17158926, 27684187]; MEGF10 (IntAct/HPRD) [PMID 12421765, 14681467]; MELK (IntAct/BioGRID) [PMID 27173435]; MERTK (HPRD) [PMID 15964851]; MID2 (IntAct/BioGRID) [PMID 32296183]; MIF4GD (IntAct/BioGRID) [PMID 21988832]; MKRN2 (BIND/BioGRID) [PMID 15619633, 32460013]; MLH1 (BIND) [PMID 15619633]; MME (BIND) [PMID 15619633]; MORC2 (BioGRID) [PMID 20110259].
HDAC4 interacts with MTUS2 (IntAct/BioGRID) [PMID 25416956, 32296183]; NACC1 (BioGRID) [PMID 16033423, 28319066]; NADK (IntAct/BioGRID) [PMID 27173435]; NARS1 (BioGRID) [PMID 27684187]; NAV1 (IntAct/BioGRID) [PMID 27173435]; NCOR1 (IntAct/DIP/BioGRID) [PMID 10640275, 10860984, 11804585, 17956988, 23752268, 27684187 and 1 more]; NCOR2 (BioGRID/HPRD) [PMID 10640275, 11804585, 12205093, 27684187, 31040226]; NDUFA5 (BioGRID) [PMID 27684187]; NF1 (IntAct/BioGRID) [PMID 27173435]; NFATC1 (BioGRID) [PMID 19218564]; NFKB1 (BioGRID) [PMID 12917325]; NFKB2 (HPRD) [PMID 12917325]; NFKBIA (BioGRID) [PMID 15536134]; NFKBID (IntAct/BioGRID) [PMID 32296183]; NFKBIE (BioGRID) [PMID 15536134]; NIT1 (BioGRID) [PMID 27684187]; NME2 (BioGRID) [PMID 27684187]; NPM1 (BioGRID) [PMID 12943985]; NPPB (BioGRID) [PMID 21464227]; NR1H2 (BioGRID) [PMID 17218271]; NR1H3 (BioGRID) [PMID 27485016]; NR2C1 (BioGRID/HPRD) [PMID 11463856, 12943985]; NR2C2 (BioGRID) [PMID 12943985]; NSFL1C (BioGRID) [PMID 27684187]; NSUN2 (BioGRID) [PMID 27684187].
HDAC4 interacts with NUDC (BioGRID) [PMID 27684187]; NUDT4 (BioGRID) [PMID 27684187]; NUP155 (BioGRID) [PMID 21464227, 31040226]; NUP214 (BioGRID) [PMID 16356933, 31040226]; NUP35 (BioGRID) [PMID 32344865]; OLA1 (BioGRID) [PMID 27684187]; OSBPL6 (IntAct/BioGRID) [PMID 27173435]; PA2G4 (BioGRID) [PMID 27684187]; PAK1 (BioGRID) [PMID 27684187]; PARP1 (BioGRID) [PMID 27684187]; PCBP1 (BioGRID) [PMID 27684187]; PDIA3 (BioGRID) [PMID 27684187]; PDLIM5 (BioGRID) [PMID 27684187]; PFDN1 (BioGRID) [PMID 27684187]; PFDN6 (BioGRID) [PMID 27684187]; PGK1 (BioGRID) [PMID 27684187]; PGRMC1 (BioGRID) [PMID 31067491]; PHF5A (BioGRID) [PMID 27684187]; PHLDB2 (IntAct/BioGRID) [PMID 27173435]; PICK1 (IntAct/BioGRID) [PMID 32296183]; PKM (BioGRID) [PMID 27684187]; PLEKHA7 (IntAct/BioGRID) [PMID 27173435]; PML (BioGRID) [PMID 12943985]; PNMA1 (IntAct/BioGRID) [PMID 25416956]; POLE3 (BioGRID) [PMID 27684187].
HDAC4 interacts with POPDC2 (BIND) [PMID 15619633]; PPARD (BioGRID) [PMID 12943985]; PPARG (BioGRID) [PMID 12943985, 21605119]; PPM1B (BioGRID) [PMID 27684187]; PPM1H (IntAct/BioGRID) [PMID 27173435]; PPP2CA (BioGRID) [PMID 18339811, 22466704, 31040226]; PPP2R1A (BioGRID) [PMID 22466704, 27684187, 31040226]; PRDX2 (BioGRID) [PMID 27684187]; PRKD2 (BioGRID) [PMID 27684187]; PRKN (BioGRID) [PMID 16332688, 35256949]; PSMA4 (BioGRID) [PMID 27684187]; PSMD2 (BioGRID) [PMID 27684187]; PTMA (BioGRID) [PMID 27684187]; PTOV1 (BioGRID) [PMID 24684754]; PTPA (BioGRID) [PMID 18045992]; PTPN14 (IntAct/BioGRID) [PMID 27173435]; PTPRG (BIND) [PMID 15619633]; PXK (BIND) [PMID 15619633]; RAB11A (BioGRID) [PMID 27684187]; RALGPS2 (IntAct/BioGRID) [PMID 27173435]; RANBP2 (BioGRID/HPRD) [PMID 12032081, 27684187, 31040226]; RARA (BioGRID) [PMID 12943985]; RARB (BIND) [PMID 15619633]; RASAL2 (IntAct/BioGRID) [PMID 27173435]; RBBP4 (BIND/IntAct/BioGRID/HPRD) [PMID 10220385, 31040226].
HDAC4 interacts with RBMS3 (BIND) [PMID 15619633]; RBSN (BIND) [PMID 15619633]; RCC2 (BioGRID) [PMID 27684187]; RDX (BioGRID) [PMID 27684187]; REST (BioGRID) [PMID 17011572]; REV3L (BioGRID/HPRD) [PMID 15964851]; RFX5 (BioGRID) [PMID 15964851]; RFXANK (BioGRID/HPRD) [PMID 15964851, 22649097]; RFXAP (BioGRID) [PMID 15964851]; RINT1 (IntAct/BioGRID) [PMID 25416956]; RPL17 (BioGRID) [PMID 27684187]; RPL23A (BIND) [PMID 15619633]; RPL27 (BioGRID) [PMID 27684187]; RPL30 (BioGRID) [PMID 27684187]; RPL9 (BioGRID) [PMID 27684187]; RPL9P7 (BioGRID) [PMID 27684187]; RPL9P8 (BioGRID) [PMID 27684187]; RPS12 (BioGRID) [PMID 27684187]; RPS14 (BioGRID) [PMID 27684187]; RPS15 (BioGRID) [PMID 27684187]; RPS16 (BioGRID) [PMID 27684187]; RPS17 (BioGRID) [PMID 27684187]; RPS19 (BioGRID) [PMID 27684187]; RPS27A (BioGRID) [PMID 27684187]; RPS28 (BioGRID) [PMID 27684187].
HDAC4 interacts with RPS3A (BioGRID) [PMID 27684187]; RPS5 (BioGRID) [PMID 27684187]; RPSA (BioGRID) [PMID 27684187]; RRH (HPRD) [PMID 16033423]; RTKN (IntAct/BioGRID) [PMID 27173435]; RUNX2 (BioGRID/HPRD) [PMID 15537544, 16613856, 20097749]; RUNX3 (IntAct/HPRD) [PMID 15138260, 24229708]; RUVBL2 (BIND/BioGRID/HPRD) [PMID 15829968, 27684187]; RXRA (BioGRID) [PMID 12943985]; S100A10 (BioGRID) [PMID 27684187]; SAE1 (BioGRID) [PMID 27684187]; SCHIP1 (BIND) [PMID 15619633]; SDHA (BioGRID) [PMID 27684187]; SDHB (BioGRID) [PMID 27684187]; SENP1 (BioGRID) [PMID 20079608, 31040226]; SERPINH1 (BioGRID) [PMID 27684187]; SF1 (BioGRID) [PMID 12917325, 27684187]; SFN (IntAct/BioGRID) [PMID 15778465, 16767219, 23752268, 27684187, 31040226, 36931259]; SH3PXD2A (IntAct/BioGRID) [PMID 27173435]; SH3RF3 (IntAct/BioGRID) [PMID 27173435]; SHC1 (BioGRID) [PMID 27684187]; SHQ1 (BIND) [PMID 15619633]; SIN3A (IntAct/BioGRID) [PMID 10220385, 17011572, 17210713]; SIPA1L1 (IntAct/BioGRID) [PMID 27173435, 31040226]; SIRT1 (IntAct/BioGRID) [PMID 16166628, 23417673].
HDAC4 interacts with SLC16A11 (IntAct) [PMID 28666119]; SLC25A13 (BioGRID) [PMID 27684187]; SLC25A3 (BioGRID) [PMID 27684187]; SMAD2 (BioGRID) [PMID 27684187]; SMAD3 (BioGRID) [PMID 15990875]; SMARCB1 (IntAct) [PMID 16219292]; SNRPD2 (BioGRID) [PMID 27684187]; SP1 (BioGRID) [PMID 18632985, 18850004]; SPATA20 (BioGRID) [PMID 33961781]; SRF (BioGRID) [PMID 12663674]; SRGAP2 (IntAct/BioGRID) [PMID 27173435]; SRRM1 (BioGRID) [PMID 27684187]; SRSF12 (IntAct/BioGRID) [PMID 27173435]; SS18L1 (IntAct/BioGRID) [PMID 20211142]; SSB (BioGRID) [PMID 27684187]; SSR3 (BIND) [PMID 15619633]; SSX2IP (IntAct/BioGRID) [PMID 32296183]; STARD13 (IntAct/BioGRID) [PMID 27173435]; STAT1 (BioGRID) [PMID 21571862]; STIP1 (BioGRID) [PMID 27684187]; STUB1 (BioGRID) [PMID 27684187]; SUCLG1 (BioGRID) [PMID 27684187]; SUMO1 (BioGRID/HPRD) [PMID 17491593, 27684187]; SUMO2 (BioGRID/HPRD) [PMID 11451954, 27684187]; SUV39H1 (BioGRID) [PMID 12242305].
HDAC4 interacts with SYDE1 (IntAct/BioGRID) [PMID 27173435]; SYK (BioGRID) [PMID 16288017]; SYNCRIP (BioGRID) [PMID 27684187]; TADA3 (BIND) [PMID 15619633]; TARDBP (BioGRID) [PMID 27684187]; TBL1X (BioGRID) [PMID 27684187]; TBL1XR1 (IntAct/BioGRID) [PMID 23752268, 27684187, 31040226]; TBX3 (BioGRID) [PMID 27684187]; TESK2 (IntAct/BioGRID) [PMID 27173435]; TFIP11 (IntAct/BioGRID) [PMID 32296183]; TGFBR2 (BIND) [PMID 15619633]; THOP1 (BioGRID) [PMID 27684187]; THRAP3 (BioGRID) [PMID 27684187]; TIAM1 (IntAct/BioGRID) [PMID 27173435]; TLE5 (IntAct/BioGRID) [PMID 32296183]; TM4SF4 (BIND) [PMID 15619633]; TNFRSF14 (HPRD) [PMID 11463856]; TOPBP1 (BIND) [PMID 15619633]; TP53BP1 (BioGRID) [PMID 12668657, 31040226]; TPM3 (BioGRID) [PMID 27684187]; TPR (BioGRID) [PMID 27684187]; TREX1 (BIND) [PMID 15619633]; TRIB3 (IntAct/BioGRID) [PMID 32296183]; TRIM27 (IntAct/BioGRID) [PMID 32296183]; TRIM28 (BioGRID) [PMID 27684187].
HDAC4 interacts with TRIP13 (BioGRID) [PMID 27684187]; TSGA10 (IntAct/BioGRID) [PMID 32296183]; TUBA4A (BioGRID) [PMID 27684187]; TUBB (BioGRID) [PMID 27684187]; TUBB2A (BioGRID) [PMID 27684187]; TUBB3 (BioGRID) [PMID 27684187]; UBC (BioGRID) [PMID 28319066]; UBE2I (IntAct/BioGRID) [PMID 11451954, 16166628, 17491593, 18691969, 23417673]; UGDH (BioGRID) [PMID 27684187]; UPF1 (BioGRID) [PMID 27684187]; USP21 (IntAct/BioGRID) [PMID 27173435]; VHL (BIND) [PMID 15619633]; VIRMA (BioGRID) [PMID 29507755]; VPS52 (IntAct/BioGRID) [PMID 32296183]; WASF2 (BioGRID) [PMID 27684187]; WASHC2C (IntAct) [PMID 31040226]; YWHAB (IntAct/BioGRID) [PMID 10869435, 10958686, 23752268, 24255178, 27684187, 28514442 and 3 more]; YWHAE (IntAct/BioGRID/HPRD) [PMID 10869435, 11486037, 11504882, 17979178, 18045992, 19608861 and 7 more]; YWHAG (IntAct/DIP/BioGRID/HPRD) [PMID 11504882, 15324660, 17159145, 17353931, 18045992, 23752268 and 6 more]; YWHAH (IntAct/BioGRID) [PMID 17979178, 18045992, 23752268, 26496610, 27684187, 28514442 and 3 more]; YWHAQ (IntAct/BioGRID) [PMID 11470791, 15161933, 15964851, 17470459, 18045992, 22466704 and 9 more]; YWHAZ (IntAct/BioGRID/HPRD) [PMID 11486037, 11504882, 15161933, 15964851, 23752268, 27684187 and 5 more]; YY1 (BioGRID) [PMID 16922677, 18558095, 19013255]; ZBTB16 (BioGRID/HPRD) [PMID 11929873, 15467736, 19648967]; ZBTB21 (IntAct/BioGRID) [PMID 27173435].
HDAC4 interacts with ZBTB7B (BioGRID) [PMID 22730529]; ZEB2 (BioGRID) [PMID 16061479]; ZMYND11 (IntAct) [PMID 17159145]; ZMYND12 (IntAct/BioGRID) [PMID 32296183]; ZNF148 (IntAct) [PMID 19583777]; ZNF354A (BioGRID) [PMID 12943985]; ZNF638 (IntAct/BioGRID) [PMID 27173435].
HDAC4 is in a complex with BCL6 (CORUM) [PMID 11929873]; GNB1 (CORUM) [PMID 16221676]; GNG2 (CORUM) [PMID 16221676]; MAPK1 (CORUM) [PMID 11114188]; MAPK3 (CORUM) [PMID 11114188].